Glyoxysomal membrane
Homo sapiens, Enrichr library Jensen COMPARTMENTS

Set type: proteins located in a subcellular compartment
Resource: http://compartments.jensenlab.org/

Genes (17):
ABCD3 ACAA1 ACAA2 ACSL1 APEX1 CAT CNOT3 DECR1 HADHB HPGDS IDH1 MDH1 MGAM MGAT4C SDHB SOD2 WDTC1
